# chromatin DNA binding

Organism: Danio rerio
Source: Gene Ontology annotations
Aspect: molecular function
Evidence codes: IBA biological aspect of ancestor; IEA electronic annotation; ISS sequence or structural similarity

Binding to DNA that is assembled into chromatin.

Genes annotated directly (3):
- insm1a (INSM transcriptional repressor 1a): enables, ISS
- insm1b (INSM transcriptional repressor 1b): enables, ISS
- macroh2a1 (macroH2A.1 histone): enables, IEA

Genes annotated directly: enables, IBA (19):
kdm3b, suz12b, jmjd1ca, tox4a, kdm6a, crebbpa, kdm6bb, tox2, sbno2b, ep300b, tox, kdm6al, wbp2, ep300a, suz12a, tox3, kdm6ba, jmjd1cb, atrx

Further genes annotated to more specific terms (13):
h1l1 hmgn1a hmgn1b hmgn3 hmgn6 hmgn7 med12 nipbla nipblb si:ch73-368j24.11 si:ch73-368j24.12 si:dkey-23a13.17 zgc:110216

Identifier: GO:0031490
Parent terms: is a DNA binding; is a chromatin binding
Child terms with annotated genes: nucleosomal DNA binding (10); chromatin loop anchoring activity (3)
